Organism: Homo sapiens
Source: GenCC gene-disease validity submissions

Genes (1):
- SRCAP (Snf2 related CREBBP activator protein): definitive (autosomal dominant, Ambry Genetics); definitive (autosomal dominant, ClinGen) PMID:22265015 PMID:22965468; strong (autosomal dominant, Labcorp Genetics (formerly Invitae)) PMID:2051457 PMID:17617668; supportive (autosomal dominant, Orphanet) PMID:22965468; 2 more

Disease: Floating-Harbor syndrome
Identifier: MONDO:0007621
